# Plague

Organism: Homo sapiens
Source: Harmonizome dataset DisGeNET Gene-Disease Associations
Set type: disease
Association: gene-disease associations curated from genetic association studies
Measurement: genetic association by data aggregation from genome-wide association and other genetic association studies

A primary bacterial infectious disease that results_in infection, located_in lymph node, located_in vasculature or located_in lungs, has_material_basis_in Yersinia pestis, which is transmitted_by oriental rat flea (Xenopsylla cheopis) infected by feeding on rodents and other mammals, transmitted_by air, transmitted_by direct contact or transmitted_by ingestion of contaminated undercooked food. (Human Disease Ontology, DOID_3482)

Genes (4):
CCR5, IL17A, ODC1, FPR1

Link: https://www.disgenet.org/browser/0/1/0/C0032064
